Positive Regulation of Chemotaxis (GO:0050921)
Homo sapiens, Enrichr library GO Biological Process 2026

Set type: genes annotated to a Gene Ontology biological process
Resource: http://www.geneontology.org/

Genes (47):
NRP1, IL6R, PDGFB, RARRES2, P2RY12, CCL26, DSCAM, XCL1, ADAM17, TREM2, MET, PRKD2, P2RX4, CXCR3, PDGFRA, F3, HSPB1, F7, F2RL1, SEMA5A, MEGF8, NTRK3, EDN2, EDN3, PPM1F,
FGF2, LGMN, TGFB1, STX4, PDGFRB, ZNF580, CCR2, STX3, VEGFA, PRKD1, FGFR1, TMSB4X, IL6, CCL21, THBS1, MDK, PTN, KDR, SMOC2, CCL19, AIF1, CDH13
